# LAS1

Organism: Saccharomyces cerevisiae
Source: YeastEnrichr library PPI Hubs BioGRID 2018
Set type: interaction partners of the named gene

Genes (73):
ACS2, ARB1, ARX1, CBF5, CCR4, COP1, CRM1, DBP2, DBP3, DHH1, ERB1, FUN12, GLC7, GLR1, GRC3, GRS1, HAS1, HEK2, IDP1, ILV3, KGD1, LAS1, LPD1, MET6, MPT5,
NAB2, NEW1, NOG1, NOP2, NSA1, NSR1, PET9, POR1, RAI1, RAT1, REA1, RIX1, RPA135, RPA190, RPG1, RPL12A, RPL17A, RPL1A, RPL3, RPL35B, RPL8A, RPS17A, RPS19A, RPS2, RPS4A,
RPS5, RPS7B, RPT5, RRP12, RRP5, SAC1, SBP1, SCP160, SEC23, SEC63, SFP1, SIS1, SPT5, SRO9, SSF1, TIF35, TMN3, TPS2, TRP5, TSL1, UGP1, VPS1, XRN1
